Organism: Rattus norvegicus
Source: Gene Ontology annotations
Aspect: biological process
Evidence codes: IBA biological aspect of ancestor; IEA electronic annotation

Genes annotated directly (2):
- Vars1: involved in, IEA; IBA
- Vars2: involved in, IEA; IBA

GO term: valyl-tRNA aminoacylation
The process of coupling valine to valyl-tRNA, catalyzed by valyl-tRNA synthetase. The valyl-tRNA synthetase is a class-I synthetase. The activated amino acid is transferred to the 2'-OH group of a valine-accetping tRNA. The 2'-O-aminoacyl-tRNA will ultimately migrate to the 3' position via transesterification.
Identifier: GO:0006438
Parent terms: is a tRNA aminoacylation for protein translation
